succinate metabolic process
Escherichia coli K-12, Gene Ontology annotations

The chemical reactions and pathways involving succinate, also known as butanedioate or ethane dicarboxylate, the dianion of succinic acid. Succinate is an important intermediate in metabolism and a component of the TCA cycle.

Identifier: GO:0006105
Synonyms: succinate metabolism
Parent terms: is a dicarboxylic acid metabolic process
Child terms with annotated genes: mixed acid fermentation (5)
Aspect: biological process
Evidence codes: IBA biological aspect of ancestor; IMP mutant phenotype

Genes annotated directly (1):
- sdhE (FAD assembly factor): acts upstream of or within, IMP PMID:22474332 | involved in, IBA

Further genes annotated to more specific terms (5):
- ldhA (D-lactate dehydrogenase)
- adhE (fused acetaldehyde-CoA dehydrogenase and Fe-dependent alcohol dehydrogenasealdehyde/alcohol dehydrogenase AdhE)
- dcuC (anaerobic C4-dicarboxylate transporter DcuC)
- focB (formate channel FocB)
- focA (formate channel FocA)
